# Phototransduction, Visible Light (GO:0007603)

Organism: Homo sapiens
Source: Enrichr library GO Biological Process 2026
Set type: genes annotated to a Gene Ontology biological process
Resource: http://www.geneontology.org/

Genes (10):
- RHO (rhodopsin)
- ABCA4 (ATP binding cassette subfamily A member 4)
- GNA11 (G protein subunit alpha 11)
- GNAT3 (G protein subunit alpha transducin 3)
- GNAQ (G protein subunit alpha q)
- PDE6B (phosphodiesterase 6B)
- GRK1 (G protein-coupled receptor kinase 1)
- SAG (S-antigen visual arrestin)
- RP1 (RP1 axonemal microtubule associated)
- GNAT1 (G protein subunit alpha transducin 1)
